Organism: Homo sapiens
Source: Rat Genome Database disease ontology annotations
Evidence codes: IAGP association of genotype and phenotype

Genes annotated directly (1):
- KIF4A (kinesin family member 4A): IAGP from ClinVar; IAGP from OMIM; IAGP from ClinVar PMID:24812067; 1 more

Disease: non-syndromic X-linked intellectual disability 100
A non-syndromic X-linked intellectual disability characterized by mild to moderate intellectual disability that has material basis in hemizygous mutation in the KIF4A gene on chromosome Xq13.1.
Identifier: DOID:0112040
Synonyms: INTELLECTUAL DISABILITY, X-LINKED 100; MRX100; XLID100; X-linked intellectual developmental disorder 100; X-linked mental retardation 100
Parent terms: is a non-syndromic X-linked intellectual disability; is a X-linked recessive disease
